Organism: Homo sapiens
Source: miEAA, miRPathDB GO Biological process mature

microRNAs (1):
hsa-miR-199a-5p

microRNA set: triglyceride-rich lipoprotein particle clearance
